Cldn4
Mus musculus, miEAA, NPInter mature

microRNAs (17):
mmu-miR-128-3p, mmu-miR-15a-3p, mmu-miR-15b-3p, mmu-miR-16-1-3p, mmu-miR-1897-3p, mmu-miR-18a-3p, mmu-miR-1907, mmu-miR-1943-5p, mmu-miR-195a-5p, mmu-miR-203-3p, mmu-miR-3099-3p, mmu-miR-31-3p, mmu-miR-322-3p, mmu-miR-383-5p, mmu-miR-423-3p, mmu-miR-497a-5p, mmu-miR-668-3p
